Organism: Homo sapiens
Source: miEAA, GO Annotations indirect mature

microRNAs (71):
hsa-let-7a-5p, hsa-let-7b-5p, hsa-let-7c-5p, hsa-let-7d-5p, hsa-let-7e-5p, hsa-let-7f-5p, hsa-let-7g-5p, hsa-let-7i-5p, hsa-miR-103a-3p, hsa-miR-106b-5p, hsa-miR-107, hsa-miR-125a-5p, hsa-miR-125b-5p, hsa-miR-1295b-5p, hsa-miR-134-5p, hsa-miR-16-5p, hsa-miR-184, hsa-miR-1912-3p, hsa-miR-202-3p, hsa-miR-202-5p, hsa-miR-3124-3p, hsa-miR-324-5p, hsa-miR-331-3p, hsa-miR-337-3p, hsa-miR-3685,
hsa-miR-3689d, hsa-miR-377-5p, hsa-miR-384, hsa-miR-3927-5p, hsa-miR-4319, hsa-miR-4458, hsa-miR-4500, hsa-miR-455-3p, hsa-miR-4652-3p, hsa-miR-4743-3p, hsa-miR-4768-5p, hsa-miR-4804-5p, hsa-miR-5008-3p, hsa-miR-500b-3p, hsa-miR-5090, hsa-miR-544b, hsa-miR-564, hsa-miR-6086, hsa-miR-6134, hsa-miR-627-3p, hsa-miR-6499-3p, hsa-miR-6516-5p, hsa-miR-665, hsa-miR-6729-3p, hsa-miR-6733-3p,
hsa-miR-6737-3p, hsa-miR-6775-5p, hsa-miR-6786-3p, hsa-miR-6793-3p, hsa-miR-6801-3p, hsa-miR-6807-5p, hsa-miR-6809-3p, hsa-miR-6810-3p, hsa-miR-6817-3p, hsa-miR-6833-3p, hsa-miR-6840-3p, hsa-miR-6845-3p, hsa-miR-6851-5p, hsa-miR-6873-3p, hsa-miR-6880-5p, hsa-miR-7110-3p, hsa-miR-7157-3p, hsa-miR-7162-3p, hsa-miR-744-5p, hsa-miR-7847-3p, hsa-miR-98-5p

microRNA set: G protein-coupled opioid receptor signaling pathway (GO:0038003)
